# CGS-23885

Organism: Homo sapiens
Source: Probes & Drugs

Targets (4):
- ALOX12 (arachidonate 12-lipoxygenase, 12S type): biochemical pActivity 6.19
- ALOX5 (arachidonate 5-lipoxygenase): biochemical pActivity 7.35
- PTGS1 (prostaglandin-endoperoxide synthase 1): biochemical pActivity 4.44
- PTGS2 (prostaglandin-endoperoxide synthase 2): biochemical pActivity 4.44
